# MKKS

Organism: Homo sapiens
Source: Harmonizome dataset Pathway Commons Protein-Protein Interactions
Set type: interacting protein
Association: protein-protein associations from low-throughput or high-throughput protein-protein interaction data
Measurement: association by data aggregation

McKusick-Kaufman syndrome. This gene encodes a protein which shares sequence similarity with other members of the type II chaperonin family. The encoded protein is a centrosome-shuttling protein and plays an important role in cytokinesis. This protein also interacts with other type II chaperonin members to form a complex known as the BBSome, which involves ciliary membrane biogenesis. This protein is encoded by a downstream open reading frame (dORF). Several upstream open reading frames (uORFs) have been identified, which repress the translation of the dORF, and two of which can encode small mitochondrial membrane proteins. Mutations in this gene have been observed in patients with Bardet-Biedl syndrome type 6, also known as McKusick-Kaufman syndrome. Alternative splicing results in multiple transcript variants. [provided by RefSeq, Nov 2013] (NCBI Entrez Gene Database, 8195)

Genes (26):
- APP (amyloid beta precursor protein)
- BBS1 (Bardet-Biedl syndrome 1)
- BBS10 (Bardet-Biedl syndrome 10)
- BBS12 (Bardet-Biedl syndrome 12)
- BBS2 (Bardet-Biedl syndrome 2)
- BBS4 (Bardet-Biedl syndrome 4)
- BBS5 (Bardet-Biedl syndrome 5)
- BBS7 (Bardet-Biedl syndrome 7)
- BBS9 (Bardet-Biedl syndrome 9)
- CCDC28B (coiled-coil domain containing 28B)
- CCT2 (chaperonin containing TCP1 subunit 2)
- CCT3 (chaperonin containing TCP1 subunit 3)
- CCT4 (chaperonin containing TCP1 subunit 4)
- CCT5 (chaperonin containing TCP1 subunit 5)
- CCT8 (chaperonin containing TCP1 subunit 8)
- HSP90AA1 (heat shock protein 90 alpha family class A member 1)
- HSPA4 (heat shock protein family A (Hsp70) member 4)
- HSPA8 (heat shock protein family A (Hsp70) member 8)
- ICA1 (islet cell autoantigen 1)
- NRF1 (nuclear respiratory factor 1)
- PTN (pleiotrophin)
- STK16 (serine/threonine kinase 16)
- STUB1 (STIP1 homology and U-box containing protein 1)
- TCP1 (t-complex 1)
- TGIF1 (TGFB induced factor homeobox 1)
- TTC8 (tetratricopeptide repeat domain 8)

Link: http://www.ncbi.nlm.nih.gov/gene/8195
